Organism: Homo sapiens
Source: Harmonizome dataset GeneRIF Biological Term Annotations
Set type: biological term
Association: gene-biological term associations from literature-supported statements describing functions of genes
Measurement: association by literature curation

Genes (48):
ADRB2 APP ATF6 CASP8 CD44 CD9 CFH CKB CKM CLRN1 CRP CST6 CXCL8 EGFR EIF4G1 EZH2 FPR2 IGF1 IL1B IL6 INS KCNE1 KCNJ1 KRAS LGALS3
LGMN LOX MAPT MMP11 MX1 NCBP1 NKX3-1 NOTCH2 PIK3CA S100A6 SCN9A SGPP1 SLC22A1 SLC22A2 SLC22A3 SLC2A9 SNCA SPARC SRSF1 TNNI3 VEGFA VIPR1 WNK1

Gene list: intra
